# thoracic duct

Organism: Danio rerio
Source: FishEnrichr library Phenotype GeneRIF Predicted zscore
Set type: genes predicted for the term from their co-expression with genes already linked to it

Genes (77):
cd164, timp2a, rpl36, ednraa, zeb2a, nrarpa, sox7, flt4, sox18, atoh8, amotl2a, cxcl12b, smad1, hmox1a, tmem88a, foxc1a, aqp1a.1, egfl7, mdka, kdrl, gfi1b, rab11a, spns2, sele, cemip2,
itga2b, gna12a, myh11a, tie1, tmsb4x, meis1b, urp1, rap1b, frem1b, snx5, tek, dysf, slc26a6l1, hey2, slc4a2a, plod1a, stab2, hoxd4a, esama, hoxc9a, cxcl12a, flt1, dlc, klf6a, rab1ab,
nr5a2, naca, myo1cb, msna, dll4, hoxb8a, mmp14b, jam3b, cdh5, dusp6, tgfb1b, lyve1b, erg, etsrp, gas6, cbfb, kdr, vegfc, s1pr1, ren, tspan36, ccn2a, cnn2, tpm3, wls,
fli1, ehd1b
